ARNTL2 (basic helix-loop-helix ARNT like 2)
Homo sapiens, DoRothEA, low-confidence levels D and E

Confidence scale: A (highest, curated) to E (lowest, predicted from motifs or co-expression)

Confidence E, positive mode of regulation (718):
ACBD3, RBBP8, TAP2, RUNX1, LDLRAD3, TNFRSF1B, SAT2, HYOU1, ERP44, TRIM16, SERPINB2, BTBD10, ANXA2, SQLE, ABRACL, PLEKHN1, IVD, ABL2, IDE, TNFRSF11B, MDFI, ANGPT2, LRG1, RGR, MACC1,
WDR4, SPHK1, CYRIB, E2F3, SLC7A11, MEX3A, SLC25A42, NPAS2, BACE2, PBXIP1, POMP, TOMM34, LDHD, CXCL5, TBC1D30, PDK2, ACTN1, RBMS1, MCM6, PCSK1, KAZN, LMNB1, BATF3, AAGAB, MRPS10,
SEH1L, KPNA2, SQOR, NKD1, ADAMTS9, UHRF1, NME1, EAF1, JAK3, YARS1, GSKIP, ZNF267, CHSY3, ARHGEF5, UTP4, UPP1, CAVIN2, IL1RAP, PTPN2, GFOD2, CNN3, IFITM3, FNDC4, SERPINE2, SPCS3,
CD24, IL24, CKS2, FLOT1, ADGRE2, TRNP1, KNL1, HSPA5, GNB4, COLGALT1, SSR1, ACOT9, S100A9, MSANTD3, NOD2, MVP, TTC22, CKAP4, UBASH3B, KIFC3, NFKB1, SEC24D, EPHA1, TUBA1B, MTHFD1L,
ZNRF2, CFB, ARPC3, SHB, SPOCD1, KCNB1, IFNGR2, ARSI, TPI1, RGS20, RPL22L1, ADAM19, CARS1, ZNF121, TNFAIP1, CCL20, PDIA3, TNFAIP6, MYOF, LIMS1, B3GNT3, BEX3, PHLDA1, PGD, SLC39A8,
DNAJC25, HNRNPR, DOP1B, EIF4E, DGKA, USB1, PFKP, ABLIM2, PTP4A2, FCMR, LBP, USP6NL, TMED9, AGPAT5, ACTR3, ORMDL2, PPP4C, ABCE1, HRH1, PERP, ADD1, ADAM9, GAL, NFKBIE, ELOVL1,
MANF, GART, NECAB3, GARS1, PICALM, FAM3C, DNAJC7, ATP13A3, B4GALT5, TNFAIP3, RPS6KA3, CEBPG, PCDH1, EREG, VDAC1, BACH1, TARS1, CDC7, CLIC1, IL13RA1, IDH2, ACSL4, THBS2, RFFL, CMAS,
NHERF2, CPD, CALR, TMEM87B, TUBA1C, DIAPH1, DEGS1, TGFA, HOPX, SLC20A1, RAB27B, FMC1, IL1RN, UGCG, IL4R, GIPC1, STAT3, GPR176, MSMO1, STN1, NOL10, PLAU, UBE2N, CKB, PTTG1,
ERI1, PTGIR, CCT5, PPIA, PPP1R18, SACK1G, MET, RAN, SRSF12, DHX32, SERPINB1, ATP11B, HMGA1, LAMC2, SAMD4A, NAV1, TLCD3A, YWHAZ, GALNT14, SPRED3, TFR2, COL4A2, GPR68, PDLIM1, APOL6,
PGM3, TRIP13, ATP11C, IFI16, LRRC59, CDK7, ICAM1, ATG9B, KDELR2, PLA2G4D, LYPLA1, RAB5A, ESCO2, TMEM158, TNFRSF8, MALL, POLR3D, MFHAS1, CFL1, TGM2, SH3GL1, SEC61G, ABHD17C, PVR, CDCA7,
HIF1A, NRCAM, TPM4, TTC9, ITGB3, TEC, SOX13, NRDC, MCUB, SNRPD1, RPF2, CD44, REXO2, MLKL, TMEM167A, RAB3C, PTK6, NAA15, LCN2, CSF1, HM13, NUDCD1, ARAP2, PMAIP1, ADAMTS3,
OTUB2, RAB11A, BIRC3, WDR13, WFS1, PTBP3, SRPRB, NIPAL4, CD58, ATP2B4, RELB, ATP6V1C2, IKBIP, MKI67, GGCT, ANXA1, F11R, VMP1, SEC61A1, ERO1A, RANGAP1, STAT1, TIAM1, PLAUR, GSDMC,
TAGLN2, PDIA5, FKBP14, SERPINH1, NACC1, OSTC, PDIA6, GLRX3, CDCP1, MGAT5, HILPDA, SRP54, SRPK1, PSMD12, RALA, PLBD1, HAPLN3, SERPINB8, PEBP1, PLOD2, CRYBG1, NABP1, LGALS8, SDCBP2, MAP4K4,
GCH1, S100A12, HPSE, GOLT1B, GNL3, PNO1, S100A2, TOB1, S100A16, GRHL1, CDK2, CDC6, CMTM6, LRRFIP1, COXFA4L3, PPIL1, RAB27A, CCT2, MACROH2A1, ZDHHC13, TTC39A, UCK2, ACACB, TAP1, KCNK1,
A4GALT, XPNPEP1, RLIG1, SINHCAF, PPP4R1, ZNF217, SOX4, NUP188, SRSF9, SH3BGRL3, GSTP1, PNP, SELENOI, ARPC1B, HIF3A, BRCA2, DNAJB11, EIF2S2, RAP1B, TXN, ACKR1, FKBP11, STX6, PLEKHA4, SLC35F2,
TNFRSF21, IL15RA, TPM3, PSMA6, MPZL2, MAPK6, CAPZA1, PRSS22, ZSWIM4, FXYD5, TNFRSF10A, GK, RNF19B, MYL12B, RAB5IF, XPO5, CCL2, HAPLN2, MCU, OSBPL10, ESPL1, PPL, EPB41L5, SNX9, PRPS2,
KIF14, PAICS, SEC24A, VOPP1, YWHAH, EFTUD2, TIFA, SLC6A14, SPRY1, NETO2, MYO1E, ZFP69B, VWA1, TRIO, MSL3, CASP4, PDIA4, TEAD4, PPA1, NHERF1, APOL1, RND1, NXPH4, SERPINB4, DPY19L1,
UGDH, ENTPD7, CSTA, FTSJ1, CALU, MBD2, BAZ1A, NUS1, KCNJ15, WDHD1, SLC16A7, PSMD11, SNX24, SLC39A1, ARPC1A, NAMPT, SYNJ2, NOP10, DCAF12, FN3K, TMEM45B, ALG8, SPRY4, IRF8, TMPRSS11F,
SUSD6, CHST11, ETV6, STING1, ITGA2, COQ10A, SEC14L2, SLC7A1, OSTF1, CTNNA1, MARS1, ABHD5, HK1, RNF24, PAQR4, EHD4, DCUN1D5, MCTP1, BCL10, MAK16, MAF1, KYNU, PTPN3, WWC1, CDKN3,
CDC42SE1, ELF4, RCC1, SEPTIN8, HPRT1, SELENBP1, GPR85, GTPBP4, PPRC1, IMPDH1, LYN, IFNAR1, ADI1, HELLS, LAMB3, C1GALT1, ARF4, SLCO5A1, TMEM214, NOD1, SNRPF, CTSC, RARRES1, SH3BP1, KCTD10,
PRDM1, ELK3, TUBB2A, DSG3, ECT2, PACC1, STK17A, GPRC5A, SPTLC1, MYO1B, CNOT9, GPR84, FAM89A, SERPINE1, SLC6A17, LIPG, C11orf24, AK4, C3orf52, KCND3, TNC, RAB38, SDR16C5, CMSS1, AEN,
SPNS2, SPSB1, H2AZ1, IRAK2, UBE2Z, TWF1, NRAS, GALNT1, PGM2L1, VDR, IL1A, TAF1B, PANX1, HMGCR, RCN1, PSMA3, LMAN1, DRAM1, TMEM154, PPP1CA, PPIB, LXN, RIOX2, SLC28A3, TIMP1,
GNA14, SLC35D4, TMEM54, SHC1, VCAN, MPZL3, SPAG1, CXCL16, EZH2, IPPK, RHBDL2, SERPINB3, TACSTD2, SLC11A2, KLF5, PHYH, MYD88, DMRT3, SLC35C1, ZER1, SOD2, ADAM12, AHR, ADHFE1, FABP5,
JPT1, ANXA5, CTTNBP2NL, FOSL1, TICAM1, LAP3, HIVEP1, COTL1, LYPD5, CSF2RB, CHI3L1, CLEC4G, EEIG2, GNAI3, ARF6, GNA15, NUP155, ARPC5L, EFHD2, UCHL3, CTF1, STYK1, TOP2A, B3GNT5, NCOA7,
RFC2, DENND2C, PLEKHB2, SMARCA4, S100A11, ANKLE2, FAS, COL4A1, RAI14, CCDC71L, GNL2, CLTB, TRAF3, ADAMTS14, S100A10, PSMC6, GOLPH3, TMEM165, DENND2D, PLIN3, HMGCS1, PTPRE, PGM2, CMIP, RCC2,
TPST1, TM4SF1, IL36R, PLSCR1, DAPP1, NANS, TPBG, SLC9B2, BLOC1S2, ELOVL6, CBX7, TYMP, OSMR, DYNLT5, ITGA5, PPP2R2A, GNPNAT1, URB1, GPRIN1, PTMA, TUBB6, GJA1, IFNAR2, FKBP1A, LRP8,
NIBAN2, CYP27B1, ASRGL1, KRT80, B4GAT1, VPS37C, TMOD3, ERH, LILRB2, RAET1L, SYN1, MCM3, CDK5R1, ZNF385D, MAP2K3, ZDHHC5, ADTRP, DUSP22, KLHL5, ALDH6A1, IL18BP, TMBIM1, MAP7, LOXL2, SLC30A7,
TGFBI, PELI1, ACTG1, MARCHF3, ARL4C, MSN, ABI1, SEC23B, PITPNM1, PHYHD1, NOCT, PSMD14, HIVEP2, FHDC1, NDC1, PUM3, METTL1, P4HA3, CNKSR3, TUBB, PIM1, ENO1, ALDH18A1, NLN, VWA5A,
STK40, RFK, TRAF3IP2, HSP90B1, RELT, RRBP1, ARPC2, XPOT, CLSPN, YWHAG, FNDC3B, STEAP1, RIPK2, ETS1, TNFRSF12A, KRAS, AMPD3, GCKR
